Compound: ethchlorvynol
Species: Homo sapiens
Database: DSigDB
Evidence: approved drug, PubChem bioassay activity

Targets (16):
- GABRA1 (gamma-aminobutyric acid type A receptor subunit alpha1)
- GABRA2 (gamma-aminobutyric acid type A receptor subunit alpha2)
- GABRA3 (gamma-aminobutyric acid type A receptor subunit alpha3)
- GABRA4 (gamma-aminobutyric acid type A receptor subunit alpha4)
- GABRA5 (gamma-aminobutyric acid type A receptor subunit alpha5)
- GABRA6 (gamma-aminobutyric acid type A receptor subunit alpha6)
- GABRB1 (gamma-aminobutyric acid type A receptor subunit beta1)
- GABRB2 (gamma-aminobutyric acid type A receptor subunit beta2)
- GABRB3 (gamma-aminobutyric acid type A receptor subunit beta3)
- GABRD (gamma-aminobutyric acid type A receptor subunit delta)
- GABRE (gamma-aminobutyric acid type A receptor subunit epsilon)
- GABRG1 (gamma-aminobutyric acid type A receptor subunit gamma1)
- GABRG2 (gamma-aminobutyric acid type A receptor subunit gamma2)
- GABRG3 (gamma-aminobutyric acid type A receptor subunit gamma3)
- GABRP (gamma-aminobutyric acid type A receptor subunit pi)
- GABRQ (gamma-aminobutyric acid type A receptor subunit theta)
